# Rest (RE1-silencing transcription factor) (part 3 of 4)

Organism: Mus musculus
Source: TFLink, small- and large-scale evidence

Targets, continued:
Mrpl43, Mrpl44, Mrpl45, Mrpl46, Mrpl47, Mrpl48, Mrpl49, Mrpl50, Mrpl51, Mrpl52, Mrpl53, Mrpl54, Mrpl55, Mrpl57, Mrpl58, Mrpl9, Mrps10, Mrps11, Mrps12, Mrps14, Mrps15, Mrps16, Mrps17, Mrps18a, Mrps18b,
Mrps18c, Mrps2, Mrps21, Mrps22, Mrps23, Mrps24, Mrps25, Mrps26, Mrps27, Mrps28, Mrps30, Mrps31, Mrps33, Mrps34, Mrps35, Mrps5, Mrps6, Mrps7, Mrps9, Mrrf, Mrs2, Mrtfa, Mrtfb, Mrto4, Ms4a6b,
Msantd2, Msantd3, Msh2, Msh3, Msh4, Msh5, Msh6, Msi1, Msi2, Msl1, Msl2, Msl3, Msmo1, Msn, Msrb1, Msrb3, Msto1, Msx1, Mt-Cyb, Mt1, Mt3, Mta2, Mta3, Mtarc2, Mtbp,
Mtch1, Mtch2, Mtcl1, Mtcl3, Mtco2, Mtcp1, Mtdh, Mterf2, Mterf3, Mterf4, Mtf1, Mtf2, Mtfmt, Mtfr1, Mtfr1l, Mtfr2, Mtg1, Mtg2, Mthfd1, Mthfd1l, Mthfd2, Mthfd2l, Mthfr, Mthfs, Mthfsd,
Mthfsl, Mtif2, Mtif3, Mtln, Mtmr1, Mtmr10, Mtmr11, Mtmr12, Mtmr14, Mtmr2, Mtmr3, Mtmr4, Mtmr6, Mtmr7, Mtmr9, Mtnap1, Mtnd1, Mtnd2, Mtnd5, Mtnd6, Mto1, Mtor, Mtpn, Mtres1, Mtrex,
Mtrf1l, Mtrnr2l7, Mtrr, Mtss1, Mtss2, Mttp, Mtus1, Mtus2, Mtx1, Mtx2, Mtx3, Muc2, Muc4, Muc6, Mul1, Mus81, Mutyh, Mvb12a, Mvb12b, Mvd, Mvk, Mx2, Mxd1, Mxd3, Mxd4,
Mxi1, Mxra7, Mxra8, Myb, Mybbp1a, Mybl2, Myc, Mycbp, Mycbp2, Mycl, Mycn, Myd88, Mydgf, Myef2, Myg1, Myh10, Myh14, Myh9, Myl12a, Myl12b, Myl4, Myl6, Myl6b, Myl7, Myl9,
Mylip, Mylk, Mymx, Mynn, Myo10, Myo15a, Myo15b, Myo18a, Myo18b, Myo19, Myo1b, Myo1c, Myo1e, Myo3a, Myo5a, Myo5b, Myo6, Myo7a, Myo9a, Myo9b, Myod1, Myof, Myoz2, Mypop, Myrf,
Myrip, Mysm1, Myzap, Mzf1, Mzt1, Mzt2, N4bp1, N4bp2, N4bp2l1, N4bp2l2, Naa10, Naa11, Naa12, Naa15, Naa16, Naa20, Naa25, Naa30, Naa35, Naa38, Naa40, Naa50, Naa60, Naaa, Nab1,
Nab2, Nabp1, Nabp2, Nacad, Nacc1, Nadk, Nadk2, Nadsyn1, Nae1, Naf1, Naga, Nagk, Naglu, Nagpa, Nags, Naif1, Naip2, Naip5, Nampt, Nanog, Nanos1, Nanos3, Nanp, Nans, Nap1l1,
Nap1l4, Nap1l5, Napa, Napb, Napepld, Napg, Naprt, Napsa, Narf, Nars1, Nars2, Nasp, Nat10, Nat2, Nat8f1, Nat9, Natd1, Nav1, Nav2, Nav3, Naxd, Naxe, Nbas, Nbea, Nbeal1,
Nbeal2, Nbl1, Nbn, Nbr1, Ncald, Ncam1, Ncam2, Ncan, Ncapd2, Ncapg, Ncapg2, Ncaph, Ncbp1, Ncbp2, Ncbp2as2, Ncbp3, Ncdn, Nceh1, Ncf2, Ncf4, Nck1, Nck2, Nckap1l, Nckap5l, Nckipsd,
Ncln, Ncoa1, Ncoa2, Ncoa4, Ncoa5, Ncoa7, Ncor2, Ncr1, Ncstn, Ndc1, Ndc80, Nde1, Ndel1, Ndfip1, Ndfip2, Ndnf, Ndor1, Ndrg1, Ndrg3, Ndrg4, Ndst3, Ndufa1, Ndufa10, Ndufa11, Ndufa12,
Ndufa13, Ndufa2, Ndufa3, Ndufa5, Ndufa6, Ndufa7, Ndufa8, Ndufa9, Ndufab1, Ndufaf1, Ndufaf2, Ndufaf3, Ndufaf4, Ndufaf5, Ndufaf6, Ndufaf7, Ndufaf8, Ndufb10, Ndufb11, Ndufb2, Ndufb3, Ndufb4, Ndufb5, Ndufb6, Ndufb7,
Ndufb8, Ndufb9, Ndufc1, Ndufc2, Ndufs1, Ndufs2, Ndufs3, Ndufs4, Ndufs5, Ndufs6, Ndufs7, Ndufs8, Ndufv1, Ndufv2, Ndufv3, Necab3, Necap1, Necap2, Nectin1, Nedd1, Nedd4, Nedd4l, Nedd8, Nedd9, Nefh,
Nefl, Nefm, Negr1, Neil1, Neil3, Nek1, Nek11, Nek2, Nek3, Nek4, Nek6, Nek7, Nek8, Nek9, Nelfa, Nelfb, Nelfcd, Nelfe, Nell1, Nell2, Nemf, Nemp1, Nemp2, Nenf, Nes,
Net1, Neu1, Neu3, Neurl2, Neurl3, Neurl4, Neurod1, Neurod4, Nexn, Nf1, Nf2, Nfam1, Nfasc, Nfat5, Nfatc2, Nfatc2ip, Nfatc3, Nfe2l1, Nfe2l2, Nfia, Nfic, Nfil3, Nfix, Nfkb1, Nfkb2,
Nfkbib, Nfkbid, Nfkbie, Nfkbil1, Nfkbiz, Nfrkb, Nfs1, Nfu1, Nfx1, Nfxl1, Nfya, Nfyb, Nfyc, Ngb, Ngdn, Ngf, Ngly1, Ngrn, Nhej1, Nherf1, Nhlrc2, Nhlrc3, Nhp2, Nhsl1, Niban1,
Niban2, Niban3, Nicn1, Nicol1, Nid2, Nif3l1, Nifk, Nim1k, Nin, Ninj2, Ninl, Nip7, Nipa2, Nipal3, Nipbl, Nipsnap1, Nipsnap2, Nipsnap3b, Nisch, Nit1, Nit2, Nkain1, Nkap, Nkapd1, Nkapl,
Nkd1, Nkiras1, Nkiras2, Nkrf, Nktr, Nkx1-1, Nle1, Nlgn2, Nlk, Nln, Nlrc3, Nlrc5, Nlrp3, Nlrx1, Nmbr, Nmd3, Nme1, Nme2, Nme3, Nme5, Nme6, Nme8, Nmi, Nmnat1, Nmnat2,
Nmnat3, Nmral1, Nmrk1, Nmt1, Nmt2, Nnt, Noa1, Noazfp, Nob1, Noc2l, Noc3l, Noc4l, Noct, Nod2, Nol10, Nol11, Nol12, Nol3, Nol4, Nol4l, Nol6, Nol7, Nol9, Nolc1, Nom1,
Nomo1, Nono, Nop10, Nop14, Nop16, Nop2, Nop53, Nop56, Nop58, Nop9, Nopchap1, Nos1ap, Nosip, Notch1, Notch3, Notum, Nova1, Nox4, Noxo1, Npas1, Npas4, Npat, Npc1, Npc2, Npcd,
Npdc1, Npepl1, Npepps, Npff, Nphp1, Nphp3, Nphp4, Nphs1, Npl, Nploc4, Npm1, Npm2, Npm3, Nppb, Nppc, Npr2, Npr3, Nprl2, Nprl3, Nptn, Nptx1, Nptxr, Nqo2, Nr1d2, Nr1h2,
Nr1h3, Nr1h5, Nr2c1, Nr2c2, Nr2c2ap, Nr2f1, Nr2f2, Nr2f6, Nr3c2, Nr4a1, Nr4a2, Nr4a3, Nr5a1, Nr6a1, Nrarp, Nras, Nrbf2, Nrbp1, Nrdc, Nrde2, Nrep, Nrf1, Nrg4, Nrgn, Nrip1,
Nrip3, Nrm, Nrn1l, Nrp2, Nrros, Nrsn1, Nrtn, Nrxn1, Nrxn2, Nrxn3, Nsa2, Nsd2, Nsd3, Nsdhl, Nsf, Nsfl1c, Nsg2, Nsl1, Nsmaf, Nsmce1, Nsmce2, Nsmce3, Nsmce4a, Nsmf, Nsrp1,
Nsun2, Nsun3, Nsun4, Nsun5, Nsun6, Nt5c, Nt5c2, Nt5c3b, Nt5dc1, Nt5dc3, Nt5el, Nt5m, Ntan1, Ntaq1, Nthl1, Ntm, Ntmt1, Ntn1, Ntn3, Ntng2, Ntpcr, Ntrk2, Nuak1, Nuak2, Nub1,
Nubp1, Nubp2, Nubpl, Nucb1, Nucb2, Nucleolin, Nudc, Nudcd1, Nudcd2, Nudcd3, Nudt1, Nudt13, Nudt16, Nudt16l1, Nudt17, Nudt18, Nudt19, Nudt2, Nudt21, Nudt22, Nudt3, Nudt4, Nudt5, Nudt6, Nudt7,
Nudt8, Nudt9, Nuf2, Nufip1, Nufip2, Nuggc, Numb, Numbl, Nup107, Nup133, Nup153, Nup155, Nup188, Nup205, Nup210, Nup214, Nup35, Nup37, Nup42, Nup43, Nup50, Nup54, Nup58, Nup85, Nup88,
Nup93, Nupr2, Nus1, Nusap1, Nutf2, Nvl, Nwd1, Nxf1, Nxn, Nxpe2, Nxpe3, Nxph1, Nxph3, Nxt1, Nxt2, Nyap1, Nyap2, Oacyl, Oaf, Oard1, Oas1b, Oas1c, Oas1d, Oas1g, Oasl1,
Oat, Oaz1, Oaz2, Obi1, Obsl1, Ocel1, Ociad1, Ocln, Ocrl, Odad1, Odad3, Odad4, Odaph, Odc1, Odf2, Odf2l, Odf4, Odr4, Ofd1, Oga, Ogdh, Ogdhl, Ogfod1, Ogfod2, Ogfod3,
Ogfr, Ogg1, Ogt, Oip5, Ola1, Olfm1, Olfm3, Olfml2b, Olig1, Oma1, Omg, Omp, Onecut2, Opa1, Opa3, Opcml, Oplah, Opn3, Oprm1, Or10ad1c, Or10ak12, Or10ak16, Or10ak8, Or10j5, Or10p1,
Or11m3, Or12j3, Or13c7, Or4c116, Or4p18, Or5ac20, Or5ac25, Or5au1, Or6b2, Or8b12, Or8s8, Orai1, Orai2, Orai3, Orc1, Orc2, Orc3, Orc4, Orc5, Orc6, Ormdl1, Ormdl2, Ormdl3, Os9, Osbp,
Osbp2, Osbpl10, Osbpl11, Osbpl1a, Osbpl2, Osbpl5, Osbpl6, Osbpl7, Osbpl8, Osbpl9, Oscp1, Oser1, Osgep, Osgepl1, Osgin1, Osgin2, Osmr, Osr2, Ost4, Ostc, Ostf1, Ostm1, Otoa, Otof, Otogl,
Otop2, Otop3, Otub1, Otub2, Otud1, Otud3, Otud4, Otud5, Otud6b, Otud7b, Otulin, Otulinl, Otx1, Ovca2, Oxa1l, Oxct1, Oxld1, Oxnad1, Oxr1, Oxsm, Oxsr1, P2rx1, P2rx3, P2rx4, P2rx5,
P2rx7, P2ry1, P2ry10, P2ry14, P2ry2, P3h1, P4ha1, P4ha2, P4ha3, P4hb, Pa2g4, Pabir1, Pabir2, Pabpc1, Pabpc1l, Pabpc4, Pabpn1, Pacc1, Pacrg, Pacrgl, Pacs1, Pacs2, Pacsin2, Pacsin3, Padi6,
Paf1, Pafah1b1, Pafah1b2, Pafah1b3, Pafah2, Pag1, Pagr1a, Pagr1b, Paics, Paip1, Paip2, Paip2b, Pak1, Pak2, Pak4, Pakap, Palb2, Palld, Pals1, Pals2, Pam, Pam16, Pan3, Pank1, Pank2,
Pank3, Pank4, Panx1, Paox, Papln, Papola, Papolg, Papss1, Paqr3, Paqr4, Paqr7, Paqr8, Pard3, Pard6a, Pard6b, Parg, Park7, Parl, Parm1, Parn, Parp10, Parp12, Parp16, Parp2, Parp3,
Parp4, Parp6, Parp8, Parp9, Parpbp, Pars2, Parvg, Pask, Pate2, Patj, Patl1, Patz1, Pawr, Pax1, Pax4, Pax5, Pax6, Paxbp1, Paxip1, Paxx, Pbdc1, Pbk, Pbld1, Pbld2, Pbp2,
Pbrm1, Pbx1, Pbx3, Pbx4, Pbxip1, Pcbd2, Pcbp1, Pcbp2, Pcbp3, Pcbp4, Pcca, Pccb, Pcdh1, Pcdh19, Pcdh7, Pcdh9, Pcdha3, Pcdha6, Pcdhac1, Pcdhb6, Pcdhga5, Pcdhgb1, Pcdhgb6, Pcdhgc3, Pced1a,
Pcf11, Pcgf1, Pcgf2, Pcgf3, Pcgf5, Pcgf6, Pcid2, Pcif1, Pck2, Pclaf, Pclo, Pcm1, Pcmt1, Pcmtd1, Pcmtd2, Pcna, Pcnp, Pcnt, Pcnx3, Pcnx4, Pcp4, Pcsk2, Pcsk4, Pcsk7, Pctp,
Pcx, Pcyox1, Pcyox1l, Pcyt1a, Pcyt2, Pdap1, Pdcd10, Pdcd11, Pdcd2, Pdcd2l, Pdcd4, Pdcd5, Pdcd6, Pdcd6ip, Pdcd7, Pdcl, Pdcl2, Pdcl3, Pde12, Pde1c, Pde2a, Pde3b, Pde4a, Pde4b, Pde4c,
Pde4d, Pde4dip, Pde5a, Pde6d, Pde7a, Pde7b, Pde8a, Pde8b, Pde9a, Pdf, Pdgfa, Pdgfb, Pdgfc, Pdgfra, Pdgfrb, Pdha1, Pdhb, Pdhx, Pdia3, Pdia4, Pdia5, Pdia6, Pdik1l, Pdk1, Pdk2,
Pdk3, Pdk4, Pdlim1, Pdlim2, Pdlim3, Pdlim4, Pdlim5, Pdlim7, Pdp1, Pdpk1, Pdpr, Pdrg1, Pds5a, Pds5b, Pdss1, Pdss2, Pdxdc1, Pdxk, Pdxp, Pdzd11, Pdzd2, Pdzd4, Pdzd7, Pdzd8, Pdzph1,
Pea15a, Peak1, Pear1, Pecam1, Pecr, Peds1, Peg3, Peli1, Pelo, Pelp1, Pemt, Penk, Pepd, Pepf, Per1, Per2, Pes1, Pet100, Pet117, Pex1, Pex10, Pex11a, Pex11b, Pex12, Pex13,
Pex14, Pex16, Pex19, Pex26, Pex3, Pex5, Pex5l, Pex6, Pex7, Pfas, Pfdn1, Pfdn2, Pfdn4, Pfdn5, Pfkfb2, Pfkfb3, Pfkfb4, Pfkl, Pfkp, Pfn1, Pfn2, Pgam1, Pgam5, Pgap1, Pgap2,
Pgap3, Pgap6, Pgbd5, Pgd, Pggt1b, Pgk1, Pgls, Pgm1, Pgm2, Pgm2l1, Pgm3, Pgm5, Pgp, Pgpep1, Pgrmc1, Pgrmc2, Pgs1, Phactr3, Phactr4, Phb1, Phb2, Phc2, Phc3, Pheta1, Pheta2,
Phf1, Phf10, Phf12, Phf13, Phf14, Phf19, Phf2, Phf20, Phf20l1, Phf21a, Phf21b, Phf23, Phf24, Phf3, Phf5a, Phf6, Phf7, Phf8, Phip, Phka1, Phka2, Phkb, Phkg1, Phkg2, Phlda1,
Phlda3, Phldb1, Phldb3, Phlpp1, Phlpp2, Phospho1, Phospho2, Phpt1, Phrf1, Phtf1, Phtf2, Phxr2, Phyh, Phyhipl, Phykpl, Pi4k2a, Pi4k2b, Pi4ka, Pi4kb, Pias1, Pias2, Pias3, Pias4, Picalm, Pick1,
Pid1, Pierce2, Piezo1, Pif1, Piga, Pigb, Pigc, Pigf, Pigg, Pigh, Pigk, Pigl, Pigm, Pign, Pigo, Pigp, Pigq, Pigr, Pigs, Pigt, Pigu, Pigv, Pigw, Pigx, Pigyl,
Pigz, Pih1d1, Pih1d2, Pik3c2a, Pik3c3, Pik3ca, Pik3cb, Pik3cd, Pik3ip1, Pik3r1, Pik3r2, Pik3r3, Pik3r4, Pik3r5, Pikfyve, Pim2, Pim3, Pimreg, Pin1, Pin4, Pink1, Pinlyp, Pinx1, Pip4k2a, Pip4k2b,
Pip4k2c, Pip4p1, Pip4p2, Pip5k1a, Pip5k1b, Pip5k1c, Pipox, Pisd, Pithd1, Pitpna, Pitpnb, Pitpnc1, Pitpnm1, Pitpnm2, Pitrm1, Pitx2, Pitx3, Pja1, Pja2, Pjvk, Pkd1, Pkd1l1, Pkhd1, Pkia, Pkib,
Pkig, Pkm, Pkmyt1, Pkn1, Pkn2, Pkn3, Pknox1, Pknox2, Pkp2, Pkp3, Pla2g12a, Pla2g15, Pla2g2d, Pla2g3, Pla2g6, Plaa, Plag1, Plagl2, Plau, Plaur, Plcb1, Plcb2, Plcb3, Plcb4, Plcd3,
Plcd4, Plce1, Plcg1, Plch1, Plch2, Plcl2, Plcxd2, Pld1, Pld2, Pld3, Plec, Plek2, Plekha1, Plekha2, Plekha3, Plekha4, Plekha5, Plekha6, Plekha7, Plekha8, Plekhb1, Plekhb2, Plekhf1, Plekhf2, Plekhg1,
Plekhg2, Plekhg4, Plekhg5, Plekhh1, Plekhh3, Plekhj1, Plekhm1, Plekhm2, Plekhm3, Plekho1, Plekho2, Plet1, Plgrkt, Plin2, Plin3, Plk1, Plk2, Plk3, Plk4, Plod1, Plod3, Plpbp, Plpp1, Plpp3, Plpp5,
Plppr2, Plrg1, Pls1, Pls3, Plscr3, Plxna1, Plxna2, Plxna3, Plxnb1, Plxnb2, Plxnd1, Pm20d2, Pmaip1, Pmepa1, Pmf1, Pml, Pmm1, Pmm2, Pmp22, Pmpca, Pmpcb, Pms1, Pms2, Pmvk, Pnisr,
Pnkd, Pnkp, Pnldc1, Pnma2, Pnma8b, Pnn, Pno1, Pnp, Pnpla3, Pnpla7, Pnpla8, Pnpo, Pnpt1, Pnrc1, Pnrc2, Poc1a, Poc1b, Poc5, Podnl1, Podxl, Pofut1, Pofut2, Pofut4, Pogk, Poglut1,
Poglut2, Pola1, Pola2, Polb, Pold1, Pold2, Pold3, Poldip2, Poldip3, Pole, Pole2, Pole3, Pole4, Polg, Polg2, Polh, Poli, Polk, Polm, Poln, Polq, Polr1a, Polr1b, Polr1c, Polr1d,
Polr1e, Polr1f, Polr1g, Polr1h, Polr1has, Polr2a, Polr2b, Polr2c, Polr2d, Polr2e, Polr2f, Polr2g, Polr2h, Polr2i, Polr2j, Polr2k, Polr2l, Polr2m, Polr3a, Polr3b, Polr3c, Polr3d, Polr3e, Polr3f, Polr3g,
Polr3gl, Polr3h, Polr3k, Polrmt, Pom121, Pomc, Pomgnt1, Pomgnt2, Pomk, Pomp, Pomt1, Pomt2, Pon1, Pon2, Pop1, Pop4, Pop5, Pop7, Popdc2, Por, Porcn, Pot1a, Pot1b, Pou2af1, Pou2f1,
Pou2f2, Pou4f1, Pou4f3, Ppa1, Ppa2, Ppan, Ppara, Ppard, Ppargc1b, Ppat, Ppcdc, Ppcs, Ppdpf, Ppfia1, Ppfia3, Ppfia4, Pphln1, Ppia, Ppib, Ppic, Ppid, Ppie, Ppif, Ppig, Ppih,
Ppil1, Ppil2, Ppil3, Ppil4, Ppil6, Ppip5k1, Ppip5k2, Ppm1a, Ppm1b, Ppm1d, Ppm1e, Ppm1f, Ppm1g, Ppm1h, Ppm1j, Ppm1k, Ppm1l, Ppme1, Ppox, Ppp1ca, Ppp1cb, Ppp1cc, Ppp1r10, Ppp1r11, Ppp1r12a,
Ppp1r12b, Ppp1r12c, Ppp1r13b, Ppp1r13l, Ppp1r14b, Ppp1r14d, Ppp1r15a, Ppp1r15b, Ppp1r16a, Ppp1r16b, Ppp1r1b, Ppp1r2, Ppp1r21, Ppp1r26, Ppp1r35, Ppp1r37, Ppp1r3b, Ppp1r3c, Ppp1r3e, Ppp1r7, Ppp1r8, Ppp1r9a, Ppp1r9b, Ppp2ca, Ppp2cb,
Ppp2r1a, Ppp2r1b, Ppp2r2a, Ppp2r2b, Ppp2r2d, Ppp2r3a, Ppp2r3c, Ppp2r5a, Ppp2r5b, Ppp2r5c, Ppp2r5d, Ppp2r5e, Ppp3ca, Ppp3cb, Ppp3r1, Ppp4c, Ppp4r1, Ppp4r2, Ppp4r3a, Ppp4r3b, Ppp4r4, Ppp5c, Ppp6c, Ppp6r1, Ppp6r3,
Pprc1, Ppt1, Pptc7, Ppwd1, Pqbp1, Pradc1, Praf2, Prag1, Pram1, Prc1, Prcc, Prcd, Prcp, Prdm1, Prdm10, Prdm11, Prdm12, Prdm15, Prdm2, Prdm4, Prdm5, Prdm9, Prdx1, Prdx2, Prdx3,
Prdx4, Prdx5, Prdx6, Preb, Prelid1, Prelid2, Prelid3b, Prep, Prepl, Prex1, Prex2, Prf1, Prickle1, Prickle4, Prim1, Prim2, Primpol, Prkaa1, Prkab1, Prkab2, Prkaca, Prkacb, Prkag1, Prkag2, Prkar1a,
Prkar1b, Prkar2a, Prkar2b, Prkca, Prkcb, Prkcd, Prkci, Prkcsh, Prkcz, Prkd3, Prkdc, Prkg1, Prkn, Prkra, Prkrip1, Prkx, Prl8a2, Prlhr, Prm2, Prmt2, Prmt3, Prmt5, Prmt6, Prmt7, Prmt9,
Prn, Prnp, Procr, Prodh, Prodh2, Prorp, Prorsd1, Proser1, Proser3, Prox1, Prpf18, Prpf19, Prpf3, Prpf31, Prpf38a, Prpf38b, Prpf39, Prpf4, Prpf40a, Prpf40b, Prpf4b, Prpf6, Prpf8, Prps1, Prps1l3,
Prps2, Prpsap1, Prpsap2, Prr11, Prr12, Prr13, Prr14, Prr14l, Prr15l, Prr3, Prr5, Prr5l, Prrc1, Prrc2b, Prrc2c, Prrg1, Prrg2, Prrg4, Prrt1, Prrt2, Prrx2, Prss23, Prss36, Prss37, Prss41,
Prss57, Prtg, Prtn3, Prune1, Prune2, Prx, Prxl2a, Prxl2b, Psap, Psat1, Psd, Psd3, Psd4, Psen1, Psen2, Psenen, Psg27, Psip1, Pskh1, Psma1, Psma2, Psma3, Psma4, Psma5, Psma6,
Psma7, Psmb1, Psmb2, Psmb3, Psmb4, Psmb5, Psmb6, Psmb7, Psmb8, Psmb9, Psmc1, Psmc2, Psmc3, Psmc3ip, Psmc4, Psmc5, Psmc6, Psmd1, Psmd10, Psmd11, Psmd12, Psmd13, Psmd14, Psmd2, Psmd3,
Psmd4, Psmd5, Psmd6, Psmd7, Psmd8, Psmd9, Psme1, Psme2, Psme3, Psme3ip1, Psme4, Psmf1, Psmg1, Psmg2, Psmg3, Psmg4, Pspc1, Psph, Pspn, Pstk, Pstpip1, Pstpip2, Ptbp1, Ptbp2, Ptbp3,
Ptcd1, Ptcd2, Ptcd3, Ptch1, Ptch2, Ptchd3, Ptcra, Ptdss1, Ptdss2, Pten, Ptgdr2, Ptger4, Ptges, Ptges2, Ptges3, Ptges3l, Ptgr2, Ptgr3, Ptgs2, Ptk2, Ptk2b, Ptk7, Ptma, Ptms, Ptov1,
Ptp4a1, Ptp4a2, Ptp4a3, Ptpa, Ptpdc1, Ptpn1, Ptpn11, Ptpn12, Ptpn13, Ptpn18, Ptpn21, Ptpn22, Ptpn23, Ptpn3, Ptpn4, Ptpn5, Ptpn6, Ptpn7, Ptpn9, Ptpra, Ptprd, Ptprg, Ptprh, Ptprj, Ptprn,
Ptprn2, Ptpro, Ptprs, Ptpru, Ptprz1, Ptrh1, Ptrh2, Ptrhd1, Pts, Pttg1, Pttg1ip, Pttg1ip2, Puf60, Pum2, Pum3, Pura, Purb, Purg, Pus1, Pus10, Pus3, Pus7, Pus7l, Pusl1, Pvalb,
Pwp1, Pwp2, Pwwp2a, Pwwp2b, Pwwp3a, Pxdn, Pxk, Pxmp2, Pxmp4, Pxn, Pxylp1, Pycard, Pycr1, Pycr2, Pycr3, Pygb, Pygl, Pygm, Pygo2, Pym1, Pyurf, Qars1, Qdpr, Qki, Qpctl,
Qrich1, Qrsl1, Qser1, Qsox1, Qsox2, Qtgal, Qtman, Qtrt1, Qtrt2, R3hcc1, R3hcc1l, R3hdm1, R3hdm2, R3hdm4, Rab10, Rab11a, Rab11b, Rab11fip1, Rab11fip2, Rab11fip3, Rab11fip4, Rab11fip5, Rab12, Rab13, Rab14,
Rab15, Rab18, Rab1a, Rab1b, Rab21, Rab22a, Rab23, Rab24, Rab25, Rab26, Rab27a, Rab28, Rab29, Rab2a, Rab2b, Rab30, Rab33b, Rab35, Rab36, Rab37, Rab39a, Rab3a, Rab3c, Rab3d, Rab3gap1,
Rab3gap2, Rab3il1, Rab3ip, Rab40c, Rab43, Rab44, Rab4b, Rab5a, Rab5b, Rab5c, Rab5if, Rab6a, Rab7, Rab7b, Rab8a, Rab8b, Rabac1, Rabep1, Rabep2, Rabepk, Rabgap1, Rabgap1l, Rabgef1, Rabggta, Rabggtb,
Rabif, Rabl2, Rabl3, Rabl6, Rac1, Rac2, Racgap1, Rack1, Rad1, Rad17, Rad18, Rad21, Rad23a, Rad23b, Rad50, Rad51, Rad51ap1, Rad51c, Rad51d, Rad52, Rad54b, Rad54l, Rad9a, Rad9b, Radil,
Rae1, Raf1, Rag2, Rai1, Rala, Ralb, Ralbp1, Ralgapa2, Ralgapb, Ralgds, Ralgps1, Ralgps2, Raly, Ramac, Ramacl, Ramp1, Ramp2, Ran, Ranbp1, Ranbp10, Ranbp17, Ranbp2, Ranbp3, Ranbp6, Ranbp9,
Rangap1, Rap1b, Rap1gap, Rap1gap2, Rap1gds1, Rap2a, Rapgef1, Rapgef2, Rapgef3, Rapgef6, Rapgefl1, Raph1, Rapsn, Rara, Rarg, Rarres1, Rars1, Rars2, Rasa1, Rasa2, Rasa3, Rasa4, Rasal1, Rasal2, Rasgef1a,
Rasgrp1, Rasgrp2, Rasl11a, Rasl11b, Rasl12, Rasl2-9, Rassf1, Rassf10, Rassf2, Rassf5, Rassf6, Rassf7, Raver1, Raver2, Rb1, Rb1cc1, Rbak, Rbbp4, Rbbp5, Rbbp6, Rbbp7, Rbbp8, Rbbp9, Rbck1, Rbfa,
Rbfox2, Rbfox3, Rbis, Rbks, Rbl1, Rbl2, Rbm10, Rbm12, Rbm12b1, Rbm12b2, Rbm14, Rbm15, Rbm15b, Rbm17, Rbm18, Rbm19, Rbm22, Rbm25, Rbm26, Rbm27, Rbm3, Rbm33, Rbm34, Rbm38, Rbm39,
Rbm4, Rbm42, Rbm43, Rbm45, Rbm47, Rbm48, Rbm4b, Rbm5, Rbm6, Rbm7, Rbm8a, Rbms1, Rbms3, Rbmx, Rbmx2, Rbmxl1, Rbmxl2, Rbp1, Rbpj, Rbpjl, Rbsn, Rbx1, Rc3h1, Rc3h2, Rcan1,
Rcbtb1, Rcbtb2, Rcc1, Rcc1l, Rcc2, Rccd1, Rce1, Rchy1, Rcl1, Rcn1, Rcn2, Rcn3, Rcor1, Rcor2, Rcor3, Rcsd1, Rd3, Rdh10, Rdh11, Rdh13, Rdh14, Rdh5, Rdm1, Rdx, Recql,
Recql4, Recql5, Reep4, Reep5, Relb, Relch, Rell1, Rell2, Reln, Relt, Rem2, Renbp, Rep15, Repin1, Reps1, Rer1, Rere, Resf1, Resp18, Rest, Retreg1, Retreg2, Retreg3, Retsat, Rev1,
Rev3l, Rex1bd, Rexo1, Rexo2, Rexo4, Rexo5, Rfc1, Rfc2, Rfc3, Rfc4, Rfc5, Rfesd, Rfk, Rflnb, Rfng, Rft1, Rftn1, Rfwd3, Rfx1, Rfx2, Rfx3, Rfx5, Rfxank, Rfxap, Rgcc,
Rgl1, Rgl2, Rgmb, Rgp1, Rgs12, Rgs14, Rgs16, Rgs17, Rgs19, Rgs2, Rgs20, Rgs3, Rgs7, Rgs9, Rgs9bp, Rhbdd1, Rhbdd2, Rhbdd3, Rhbdf2, Rhbdl2, Rhcg, Rhd, Rheb, Rhebl1, Rhno1,
Rhoa, Rhobtb1, Rhobtb2, Rhobtb3, Rhoc, Rhof, Rhog, Rhoh, Rhoj, Rhot1, Rhot2, Rhou, Rhpn2, Ribc1, Ric1, Ric3, Ric8a, Ric8b, Rictor, Rida, Rif1, Rigi, Rilpl2, Rimbp2, Rimklb,
Rims3, Rin2, Rin3, Ring1, Rint1, Riok1, Riok2, Riok3, Riox1, Riox2, Ripk1, Ripk2, Ripk3, Ripor1, Ripor2, Ripply2, Rit1, Rita1, Rlf, Rlim, Rmc1, Rmdn1, Rmdn3, Rmi1, Rmi2,
Rmnd1, Rmnd5a, Rmnd5b, Rnase9, Rnaseh1, Rnaseh2a, Rnaseh2b, Rnaseh2c, Rnasel, Rnd1, Rnd2, Rnd3, Rnf10, Rnf103, Rnf11, Rnf111, Rnf112, Rnf113a1, Rnf113a2, Rnf114, Rnf115, Rnf121, Rnf122, Rnf123, Rnf126,
Rnf128, Rnf13, Rnf130, Rnf135, Rnf138, Rnf139, Rnf14, Rnf141, Rnf144a, Rnf145, Rnf146, Rnf149, Rnf151, Rnf157, Rnf166, Rnf167, Rnf168, Rnf169, Rnf170, Rnf181, Rnf185, Rnf187, Rnf19a, Rnf19b, Rnf2,
Rnf20, Rnf207, Rnf213, Rnf214, Rnf215, Rnf216, Rnf217, Rnf220, Rnf227, Rnf24, Rnf26, Rnf31, Rnf32, Rnf34, Rnf38, Rnf4, Rnf40, Rnf41, Rnf43, Rnf44, Rnf5, Rnf6, Rnf7, Rnf8, Rnft1,
Rnft2, Rngtt, Rnh1, Rnmt, Rnpc3, Rnpep, Rnpepl1, Rnps1, Ro60, Robo1, Robo3, Rock1, Rock2, Rogdi, Rom1, Romo1, Ropn1l, Ror1, Rp2, Rpa1, Rpa3, Rpain, Rpap1, Rpap2, Rpap3,
Rpe, Rpf1, Rpf2, Rpgrip1, Rpgrip1l, Rph3a, Rph3al, Rpia, Rpl10, Rpl10a, Rpl11, Rpl12, Rpl13, Rpl13a, Rpl14, Rpl15, Rpl18, Rpl18a, Rpl19, Rpl21, Rpl22, Rpl22l1, Rpl23, Rpl23a, Rpl24,
Rpl26, Rpl27, Rpl27a, Rpl28, Rpl29, Rpl3, Rpl30, Rpl31, Rpl32, Rpl34, Rpl35, Rpl36, Rpl36a, Rpl37, Rpl37a, Rpl38, Rpl39, Rpl39l, Rpl4, Rpl41, Rpl5, Rpl6, Rpl7, Rpl7a, Rpl7l1,
Rpl8, Rpl9, Rplp0, Rplp1, Rplp2, Rpn1, Rpn2, Rpp14, Rpp21, Rpp25l, Rpp30, Rprd1b, Rprd2, Rprm, Rps10, Rps11, Rps12, Rps13, Rps14, Rps15, Rps15a, Rps16, Rps17, Rps18, Rps19,
Rps19bp1, Rps2, Rps20, Rps21, Rps23, Rps24, Rps25, Rps26, Rps27, Rps27a, Rps27l, Rps28, Rps29, Rps3, Rps3a1, Rps4x, Rps5, Rps6, Rps6ka1, Rps6ka2, Rps6ka3, Rps6ka4, Rps6ka5, Rps6ka6, Rps6kb1,
Rps6kb2, Rps6kc1, Rps7, Rps8, Rps9, Rpsa, Rptor, Rpusd1, Rpusd2, Rpusd3, Rpusd4, Rraga, Rragb, Rragc, Rragd, Rras, Rras2, Rrbp1, Rreb1, Rrm1, Rrm2, Rrm2b, Rrn3, Rrp1, Rrp12,
Rrp15, Rrp1b, Rrp36, Rrp7a, Rrp8, Rrp9, Rrs1, Rsad1, Rsad2, Rsbn1, Rsbn1l, Rsf1, Rsl1, Rsl1d1, Rsl24d1, Rsph14, Rsph3a, Rsph3b, Rsph9, Rspo1, Rspry1, Rsrc1, Rsrc2, Rsrp1, Rsu1,
Rtbdn, Rtca, Rtcb, Rtel1, Rtf1, Rtf2, Rtkn, Rtkn2, Rtn2, Rtn3, Rtn4, Rtn4ip1, Rtn4rl1, Rtp3, Rtp4, Rtraf, Rubcn, Rufy1, Rufy2, Rufy3, Rufy4, Rundc1, Rundc3a, Runx2, Runx3,
Rusc1, Rusc2, Rusf1, Ruvbl1, Ruvbl2, Rwdd1, Rwdd2a, Rwdd3, Rwdd4a, Rxfp2, Rxfp3, Rxra, Rxrb, Rxylt1, Ryr1, Ryr3, S100a1, S100a10, S100a11, S100a13, S100a16, S100a4, S100a6, S100pbp, S1pr2,
S1pr3, Saal1, Sac3d1, Sack1b, Sack1c, Sack1d, Sack1g, Sack1h, Sacm1l, Sacs, Sae1, Safb, Safb2, Sall2, Sall4, Samd1, Samd10, Samd13, Samd14, Samd15, Samd4, Samd7, Samd8, Samd9l, Samhd1,
Samm50, Samtor, Sap25, Sap30, Sap30bp, Sap30l, Sapcd2, Sar1a, Sar1b, Saraf, Sardh, Sarm1, Sars1, Sars2, Sart1, Sart3, Sash3, Sass6, Sat1, Sat2, Satb1, Satb2, Saxo1, Saxo2, Saxo6,
Saysd1, Sbds, Sbf1, Sbf2, Sbk1, Sbk2, Sbno1, Sbno2, Sc5d, Scaf1, Scaf11, Scaf4, Scaf8, Scai, Scamp1, Scamp2, Scamp3, Scamp4, Scamp5, Scand1, Scap, Scara3, Scarb1, Scarb2, Scart2,
Scd4, Scfd1, Scfd2, Scg2, Scg3, Scg5, Scgn, Schip1, Scimp, Sclt1, Scly, Scml4, Scn1b, Scn2a, Scn3b, Scn4a, Scn4b, Scn5a, Scn8a, Scn9a, Scnm1, Scnn1a, Scnn1g, Sco1, Sco2,
Scoc, Scp2, Scpep1, Scrib, Scrn2, Scrn3, Scrt1, Scrt2, Sct, Scx, Scyl1, Scyl2, Scyl3, Sdad1, Sdc2, Sdc4, Sdcbp, Sdccag8, Sde2, Sdf2l1, Sdf4, Sdha, Sdhaf2, Sdhaf3, Sdhaf4,
Sdhb, Sdhc, Sdhd, Sdk1, Sdk2, Sdr42e1, Sds, Sec11a, Sec11c, Sec13, Sec14l1, Sec14l2, Sec14l5, Sec16a, Sec16b, Sec22a, Sec22b, Sec22c, Sec23a, Sec23b, Sec23ip, Sec24a, Sec24b, Sec24c, Sec24d,
Sec31a, Sec61a1, Sec61a2, Sec61b, Sec61g, Sec62, Sec63, Secisbp2, Seh1l, Sel1l, Selenof, Selenoh, Selenoi, Selenok, Selenom, Selenoo, Selenop, Selenos, Selenot, Selenow, Sell, Selplg, Sem1, Sema3b, Sema3d,
Sema3f, Sema4a, Sema4b, Sema4c, Sema4d, Sema4g, Sema5b, Sema6a, Sema6b, Sema6c, Sema7a, Senp1, Senp2, Senp3, Senp5, Senp6, Senp7, Senp8, Sephs1, Sephs2, Sepsecs, Septin1, Septin10, Septin11, Septin2,
Septin4, Septin5, Septin6, Septin7, Septin9, Serac1, Serbp1, Serf1, Serf2, Sergef, Serhl, Serinc1, Serinc3, Serinc4, Serinc5, Serp1, Serpina1e, Serpinb5, Serpinb6a, Serpinb6b, Serpinb9, Serpine1, Serpine2, Serpinf1, Serpinh1,
Serpini1, Sertad1, Sertad2, Sertad3, Sertad4, Sesn1, Sesn2, Sesn3, Sestd1, Set, Setd1a, Setd1b, Setd2, Setd3, Setd5, Setd6, Setd7, Setdb2, Setx, Sez6, Sez6l, Sez6l2, Sf1, Sf3a1, Sf3a2,
Sf3a3, Sf3b1, Sf3b2, Sf3b3, Sf3b4, Sf3b6, Sfi1, Sfmbt1, Sfpq, Sfr1, Sfrp1, Sfrp2, Sfswap, Sft2d1, Sft2d2, Sfxn1, Sfxn2, Sfxn3, Sfxn4, Sfxn5, Sgcb, Sgce, Sgf29, Sgip1, Sgk1,
Sgms1, Sgo1, Sgo2, Sgpl1, Sgpp1, Sgsh, Sgsm1, Sgsm2, Sgsm3, Sgta, Sgtb, Sh2b1, Sh2b3, Sh2d2a, Sh2d3c, Sh2d5, Sh3bgrl, Sh3bgrl2, Sh3bgrl3, Sh3bp1, Sh3bp2, Sh3bp5, Sh3bp5l, Sh3gl1, Sh3gl3,
Sh3glb1, Sh3kbp1, Sh3pxd2b, Sh3rf3, Sh3tc1, Sh3yl1, Shank1, Shank2, Sharpin, Shb, Shc1, Shc3, Shc4, Shcbp1, Shcbp1l, Shd, Shfl, Shisa2, Shisa4, Shisa5, Shisa7, Shisal1, Shkbp1, Shld1, Shld2
